# SMAD1 (SMAD family member 1)

Organism: Homo sapiens
Source: ChEA3 tissue library, ovary
Content: genes co-expressed with the factor in samples of this tissue

Co-expressed genes (300):
MTND4P21, RPL7P25, ADH7, CTD-2501B8.5, MTND1P3, OR2AG2, ATP5MGP2, ELOCP3, OSBPL9P4, MTATP6P17, PSG10P, RP11-97F8.1, RPL34P27, MTCYBP24, RP11-521C20.1, PLA2G12AP2, RP11-747H12.3, RP11-443I9.1, UBE2V1P9, RP11-266I3.8, RPL19P1, RBM22P6, RP11-1100L3.4, RBM22P7, SRSF10P1,
OR52A1, AC024082.3, SLC2A7, GHC-1077H7.2, MYF5, CTD-2290C23.1, DRAXINP1, RP11-22C8.1, SLN, IGHVII-53-1, RP11-379B18.1, RPS3AP14, GAD1, CRYBA4, RP1-315G1.1, RPL7L1P12, LLPAC-136A2.1, OR2S2, RP11-478C6.1, IL27, RP11-159H20.3, SMARCE1P3, RP11-14I17.1, RP11-115P21.1, RPL7L1P11,
C20orf173, USP12PY, RP11-701P16.3, OR8B9P, CCT7P1, RPS7P11, UBE2F-SCLY, RP11-388G3.1, RP11-164H5.1, RP11-768G7.1, RP11-819M15.1, AC006987.6, RBMS2P1, MTND2P5, CTC-458A3.1, AC003045.1, KRT18P27, SULT1C5P, AC007279.2, IP6K2, RP11-472B18.1, SULT1E1, OR1J2, CDH10, MKRN9P,
CIR1P1, FAM181B, NT5DC4, TBC1D28, NF1P4, PJVK, TYR, DMRTC1, FUT1, RP1-131F15.2, PNLIP, OSTCP2, OR2B6, C12orf42, RPL21P135, PSMD10P2, AICDA, MTND5P1, CADM1, MYL7, RP11-1021N1.1, INSL6, RP11-182N22.7, AGGF1P8, SERPINA2,
ATCAY, SIRAL2, TEKT3, FKBP4P6, ENKUR, CCR6, DDX6P2, CTD-3092A11.3, SLC7A15P, DPY19L2P4, DMRTC1B, SPACA7, CHST8, RP11-632K21.3, SLC32A1, OLA1P2, CAMKV, NLRP2B, RPSAP33, SMC1B, MYO3B, HNRNPA1P6, GML, GUSBP8, HSD3BP4,
CTC-559E9.6, RBBP8P1, CCNB3, CCDC102B, DMP1, RP1-309K20.6, PLK4, PQBP1, LHX3, AURKC, RPL7AP60, RP4-801G22.3, KHDC1L, ENPP7P2, RP1-40G4P.1, RP11-403D15.1, FTHL17, RPL34P1, TRPV6, NPHS1, CLEC1A, PES1P2, PRAMEF34P, STK31, CTB-23I7.3,
PRAMEF14, ZNF781, TUBB8P9, SPMIP5, ZNF536, LSG1, RP11-471G13.5, CDK5R2, FOXP2, OPALIN, RBMX2P5, VDAC1P8, SIX2, GNRHR, RP11-362F19.2, MAGEB18, WDR87, RXRG, RALYL, CTC-559E9.12, MKRN4P, CCNHP1, LINC02898, HMGB1P8, OR2G3,
DIRAS2, AC006026.1, SPEF1, GPR4, RP11-449L13.2, CTD-2554C21.2, RP11-551L14.8, TRBV29-1, AF186192.5, ABCC13, AC002310.17, KRT8P39, MTF1, RADIL, TRIM73, DNAJC16, SRSF12, ZCWPW2, AC063976.7, DYDC1, MYO5BP2, SEPTIN10P1, STOML1, PRSS42P, RP11-128A6.3,
TMEM163, RSPH10B2, RP11-820K3.3, RPS3AP12, ZCCHC7, DRC11L, VDAC2P4, HMGA1P2, RP11-694I15.7, LRRIQ4, ZNF404, RP13-88F20.1, AC009120.8, ZNF20, EFCAB8, OR7E4P, ANKRD13C-DT, U51561.1, TMC2, NFXL1, RP11-424C20.2, SLC7A10, GXYLT1P4, ZNF233, USP26,
CEP126, OLFM5P, TNRC6B, FTLP16, UNC119B, RP11-690C23.5, CYP4F8, S100PBP, RBMX2, MSC, AC068135.1, AC073310.4, GXYLT1P3, C1GALT1P2, CORO2B, AC008132.13, GOLGA7B, ZC3H12B, SERBP1P5, RP11-561N12.5, C1orf226, EFCAB12, HSP90AA6P, OR51V1, ARIH2P1,
HSP90AB2P, TSEN2, RASGRP3, ABHD18, PRMT8, CYP3A43, KDM5D, VANGL1, HVCN1, YME1L1, FAM133DP, IDNK, RP11-87C12.2, PSMD8P1, CDH20, FTH1P4, POPDC2, LGSN, ARSF, RP11-147B8.4, CD96, RP5-1132H15.2, RP11-613H2.2, HOXA6, INTS13,
ARRDC5, CTD-2311M21.2, MBTPS2, KCNK12, SLC25A6P3, GMFG, KLF14, BTN2A3P, OR51R1P, AKR1C8, GCNT4, RP11-111H13.1, LENG9, PRDM8, PLCXD3, LILRA1, OLAH, RPLP0P6, AC110299.5, ELOBP2, ERV3-1, NARS1, RP11-136I13.1, FAM91A3P, DQX1
